Novel, Kidney
Mus musculus, singleCellBase

Papers: Fluid-electrolyte homeostasis requires histone deacetylase function
Tissue: Kidney

Markers, PMID 32673289 (2):
Dnm3, Nfat5
